# regulation of response to reactive oxygen species

Organism: Dictyostelium discoideum
Source: Gene Ontology annotations
Aspect: biological process
Evidence codes: IEA electronic annotation; IMP mutant phenotype

Any process that modulates the frequency, rate or extent of response to reactive oxygen species.

Genes annotated directly (1):
- DDB_G0279427 (sestrin-like protein): involved in, IMP PMID:30744820; IEA

Identifier: GO:1901031
Synonyms: regulation of response to active oxygen species; regulation of response to AOS; regulation of response to reactive oxidative species; regulation of response to reactive oxygen intermediate; regulation of response to ROI; regulation of response to ROS
Parent terms: is a regulation of response to oxidative stress
Regulates: regulates response to reactive oxygen species
